Organism: Macaca mulatta
Source: Gene Ontology annotations
Aspect: biological process
Evidence codes: IBA biological aspect of ancestor

Genes annotated directly (1):
- ACADS (acyl-CoA dehydrogenase short chain): involved in, IBA

GO term: butyrate catabolic process
The chemical reactions and pathways resulting in the breakdown of butyrate, the anion of butyric acid.
Identifier: GO:0046359
Synonyms: butanoic acid breakdown; butanoic acid catabolic process; butanoic acid catabolism; butanoic acid degradation; butyrate breakdown; butyrate catabolism
Parent terms: is a butyrate metabolic process; is a short-chain fatty acid catabolic process
